diadenosine triphosphate catabolic process
Candida albicans SC5314, Gene Ontology annotations

The chemical reactions and pathways resulting in the breakdown of diadenosine triphosphate, a derivative of the nucleoside adenosine with three phosphate groups attached.

Identifier: GO:0015964
Synonyms: diadenosine triphosphate breakdown; diadenosine triphosphate catabolism; diadenosine triphosphate degradation
Parent terms: is a diadenosine polyphosphate catabolic process
Aspect: biological process
Evidence codes: IEA electronic annotation

Genes annotated directly (1):
- HNT2 (bis(5'-adenosyl)-triphosphatase): acts upstream of or within, IEA
